nonphotosensitive trichothiodystrophy 6
Xenopus tropicalis, Alliance of Genome Resources disease annotations

A nonphotosensitive trichothiodystrophy that has material basis in homozygous or compound heterozygous mutation in the GTF2E2 gene on chromosome 8p12.

Identifier: DOID:0111872
Synonyms: trichothiodystrophy-6; TTD6
Parent terms: is a autosomal recessive disease; is a nonphotosensitive trichothiodystrophy
Evidence codes: IEA electronic annotation

Associated genes (1):
- gtf2e2 (general transcription factor IIE subunit 2): implicated via orthology, IEA based on GTF2E2 (Hsa)
